Organism: Xenopus laevis
Source: Xenbase phenotype annotations

Genes whose perturbation gives this phenotype (2):
- anxa4.L (annexin A4 L homeolog): morpholino injection PMID:11923205
- anxa4.S (annexin A4 S homeolog): morpholino injection PMID:11923205

Phenotype: increased size of the pronephric tubule
An increase in the size of the pronephric tubule.
Identifier: XPO:0103390
Synonyms: enlarged pronephric tubule
